Organism: Homo sapiens
Source: Gene Ontology annotations
Aspect: biological process
Evidence codes: IDA direct assay; IEA electronic annotation; IMP mutant phenotype

Genes annotated directly (3):
- ACTB (actin beta): involved in, IMP (occurs in colon epithelial cell) PMID:22855531
- ACTG1 (actin gamma 1): involved in, IMP (occurs in colon epithelial cell) PMID:22855531
- IFT54 (intraflagellar transport 54): involved in, IDA PMID:26487268; IEA

Further genes annotated to more specific terms (22):
WDPCP SH3BP1 BRSK1 NHERF1 YAP1 VANGL2 CELSR1 BRSK2 OPHN1 WDR1 CDC42 INTU ZDHHC7 SCRIB MYO9A SYNE4 MSN CAMSAP3 FUZ PAFAH1B1 RHOA RAB10

GO term: morphogenesis of a polarized epithelium
The morphogenetic process in which the anatomical structures of a polarized epithelium are generated and organized. A polarized epithelium is an epithelium where the epithelial sheet is oriented with respect to the planar axis.
Identifier: GO:0001738
Synonyms: epithelial polarization
Parent terms: is a morphogenesis of an epithelium
Child terms with annotated genes: establishment of planar polarity (9); polarized epithelial cell differentiation (13)
